Disease: pleuropulmonary blastoma
Species: Drosophila melanogaster
Database: Alliance of Genome Resources disease annotations
Description: A pulmonary blastoma that derives from the lung or pleural cavity.
Identifier: DOID:4769
Synonyms: DICER1-RELATED PLEUROPULMONARY BLASTOMA CANCER PREDISPOSITION SYNDROME; PPB; PPB familial tumor and dysplasia syndrome; PPBFTDS
Parent terms: is a pulmonary blastoma
Evidence codes: IEA electronic annotation

Associated genes (2):
- Dcr-1 (Dicer-1): implicated via orthology, IEA based on DICER1 (Hsa)
- pho (pleiohomeotic): implicated via orthology, IEA based on Yy1 (Mmu)
